# caudal ganglionic eminence

Organism: Homo sapiens
Source: Harmonizome dataset Allen Brain Atlas Prenatal Human Brain Tissue Gene Expression Profiles
Set type: tissue
Association: gene-tissue associations by differential expression of gene across tissues
Measurement: gene expression by microarray

The caudally located, distinct elevation of a transient proliferating cell mass of the fetal subventricular zone, located adjacent to the lateral ventricle (Uber Anatomy Ontology, UBERON_0004026)

High expression (1641):
MKRN3, TBC1D17, HSPA1B, SMARCD1, DCAF7, TALDO1, UFSP2, DPYSL3, PDCD6IP, WDR33, LOC646903, CEP89, DDX27, CLK3, CTTN, CERK, CRNKL1, DDX47, PHACTR4, POTEM, MORC2, SNRNP200, SART1, PCBP2, PNRC1,
ZNF143, MTRFR, SFPQ, GADD45G, HNRNPK, FUBP1, ALKBH1, KHDRBS1, TMED4, CDK5RAP2, ZNF207, H1-10, H2BC21, FBXO42, ELP2, DNAJB6, LYAR, NUDT5, SMARCE1, COPZ1, H1-0, DLX6, SIN3A, BANP, COG2,
RND3, WDR5, TRMO, PFN2, CCDC9, SAPCD2, UBE2I, NNMT, KIAA0586, TULP3, EXOSC10, CTNNA1, UCKL1, GSE1, ST8SIA5, VGLL4, PRPF31, ACTN4, LOC100130331, XRCC6, RPL7A, PARP1, GABPB1, GTF2IP1, MAP3K14,
ACTB, RAE1, TOX3, TTI2, CPSF3, AATF, NEDD4L, NUP205, TMEM245, DCPS, DYNC1I2, SF3A1, POTEKP, UNC13B, BUB3, HNRNPD, POLR3C, ST13P2, ZNF490, ST13P4, TMEM39B, ARHGEF1, TMEM131L, DNMT3A, CGGBP1,
ASXL1, CENPF, CTPS2, HNRNPUL1, CBX4, JMJD6, ARX, KANSL1, MYO3A, SCNM1, HNRNPF, APOL4, SNX1, CZIB, MPST, KNSTRN, CLIC4, ARL4D, TAX1BP3, TCF3, SSX2B, CSNK2B, HNRNPH1, GPS2, H3C15,
DLX5, CEMIP2, BRAP, C11orf96, H3C4, GCN1, RBM18, ST13P18, CPAP, NUP62, SLAIN1, DHX15, GABARAP, SLC24A5, NOP53, DIDO1, CCDC22, NRM, H1-4, LOC391334, MRPL9, NONO, PKNOX1, DBN1, PDE4DIP,
RTF2, PPP2R3B, UBTD2, LOC100418883, IGF2BP1, MIR9-2HG, LOC653513, RBM42, TRIP13, ZNF532, H3C2, IP6K1, TUBGCP4, CSTF2, ATOSA, MLLT10, ACTG1P4, EIF1P3, CBX2, SUGT1, LOC441722, CRADD, CHD4, FGD3, CPN2,
FAM193A, INTS4, HSPA2, NHEJ1, CLASP1, HEATR6, LOC390282, COG4, POLR2J, SGF29, CKB, TTC31, HOMER3, DYNC1I2P1, HNRNPL, ZNF570, ASAP1, DUSP11, AURKB, DNAJC11, BTG1, BUD13, RUFY1, DAP3, YJU2,
CCND2, HNRNPA1, ZNF384, WDR62, EIF4A3, CCDC77, NELFE, EIF3F, ST8SIA4, SART3, H4C13, PSMC3IP, ADSL, LOC440311, PSMF1, H2BC18, CDC20, EDRF1, CLIP3, AMBN, NOL11, PRKD2, TPX2, SMARCC1, NVL,
CCS, EIF3G, DLX6-AS1, NOL9, H3C13, MFAP1, UBE2CP4, LOC727820, NSMCE1, EIF4E2, HUWE1, TCEA2, H3C3, LSM2, H4C14, DPYSL4, DIAPH1, LOC727803, GNAI2, GAD2, H2AC20, GPATCH2L, DCP1B, CHMP1B, RCC2,
CEP131, H3C11, TMEM123, HSPA1A, H1-3, BRD4, MRPL23, XRCC1, ESD, DHX35, FBXL3, MRI1, GTF2IRD2P1, PRPF3, PDCL3, CSNK2A1, TGFB1I1, GPKOW, CBX8, ACTL6A, BRMS1, KDM5B, STOML2, LOC389842, COX15,
DHX9, VPS35, KLHL7, FNTB, CAPZB, FBXO21, ABT1, CNBP, POLDIP3, NUP160, UBE2C, PABIR2, CDH2, HNRNPA0, LUC7L2, TPGS2, RAB3GAP1, HMGB3, PRPF8, CFAP20, SNRPCP2, KDM4A, ZNRD2, RAD54L, FBXL12,
SH3BP4, CDT1, HNRNPA1P12, H2AC17, SLC1A5, BEST3, AFG2A, RPL3, SGCB, SSRP1, DNAJA1, MDC1, LOC401127, ZSWIM5, ALMS1, MKI67, CHTOP, BCCIP, CRTC2, MYD88, EPB41L5, PRR14, XPO7, H3C1, FOXN3,
MOB3B, RNASEH2A, FAF1, SRSF4, CASP2, ASH2L, HMGN1, CPSF1, DPF2, LOC100128361, CWF19L1, ALG9, ALKBH3, KIF20A, TBL3, QRICH1, SNAPIN, KDM6B, NUAK2, SZT2, CITED2, GNB1, MED6, NOLC1, SNRPA,
RNF122, HMGN2P46, RAD51, IK, NFYC, HNRNPA1L2, SEPSECS, HMGB3P6, APEX1, PHF21B, NUDT1, DLX2, MED17, NCAPD2, UMAD1, LOC729088, RANBP1, NAT10, DDX19B, PCNP, CNOT4, HELT, SNRPB, OR10G8, EIF3K,
NBR1, KAT7, SSR2, MCM7, PTBP1, MCMBP, CCNL1, CCDC88A, THRAP3, MYBL2, SMARCAL1, EIF1, TUT4, NUSAP1, H2AZ2, LOC148709, CIZ1, SF3B5, ING1, ARL6IP6, EIF3I, DNAJB1, CKAP2L, CDKAL1, THOC3,
ARNT, MAD2L2, KIFC1, H2AC4, H4C1, ANG, CORO1C, CWC25, TMPRSS5, RRM2, PHRF1, H3-3B, ZNF93, PRDX2, SNRPC, NUMA1, NFATC3, H4C7, LAS1L, DMAC2, LOC644422, SNW1, INSM1, STX8, INTS8,
UBE4B, SRRT, FBH1, GOLGA7, DLX1, ALMS1P1, ORC1, ELL, BSDC1, BBS9, TDP1, HJURP, DHX16, H2AC13, KIF2A, KXD1, IPO9, KMT2A, NXF1, EPB41L4A-AS2, CENPV, EIF3IP1, ELAVL3, TRA2A, IDH2,
PTBP3, H2AC6, HDLBP, HDAC3, GSTZ1, KIF4A, LIMA1, PSMD8, SYNRG, NUP133, POLD1, ZNF468, GPD1, CHCHD3, SUPT20H, ZNF646, MTHFD1, CTDNEP1, EXO1, TPM4, SCNN1B, ZNF528, PRSS22, NOP14-AS1, LAMA5,
ST13P1, DDX18, EP300, LMNB2, RALY, DYNLL2, METTL2A, HSD17B10, H4C11, TROAP, HMGB3P27, KIF22, NELFCD, CDCA7, SPC24, TOP1P1, AKAP8L, SYAP1, SRSF9, USP41P, PAIP2, TAF1A, RBM5, GLCCI1, HOOK3,
REDIC1, CENPH, DDX39A, CCDC28A, RNASEH2B, PLIN5, GSX1, SGO1, HNRNPA1P60, MMP2, CEP95, INTS9, SOX1, PRPS1L1, CAPN6, TTC9C, AURKA, PSME1, FUS, ILF3, TRA2B, HADHA, TFDP2, ANAPC1, SPECC1,
ZNF337, IGF1R, PRM3, HINFP, ANKHD1-EIF4EBP3, SAMM50, NOSIP, DSCAML1, ETS1, POU3F4, NIP7, PDCD7, CRLF3, PIGH, ELAVL1, HMGB3P24, HMCES, ZNF764, MSH5, SLC2A4, RASD1, PLEKHA2, MINDY1, GTF2I, KCTD9P6,
CCNE2, RBM10, CNTROB, CDC45, KCTD9, ELAVL4, MSI2, GART, H1-2, CEP83-DT, H2AB1, LOC390705, FXYD6, GSX2, DRG1, RBP1, HNRNPA1P33, RHOBTB3, MIR17HG, DHX8, CDV3, NBPF1, HMGB3P1, EFS, GUCY1B2,
PDE8A, PRKCA, CDC25C, NOTCH1, ACTBL2, EHMT1, FXYD3, HAUS7, ZHX2, PLEKHH3, KATNA1, SMC4, H4C12, TOP2A, PCDHB8, TLE5, CLGN, CDCA3, ALDH1L2, PSMC3, INTS11, FAM218A, USP28, ZSWIM4, RAB3D,
H3C10, RAB8A, TUBGCP3, PHF8, SOX11, CLCC1, DHPS, MED30, MCM5, PCGF2, ABCC5, RBM38, CSTF2T, DDB2, AKIRIN2, VPS28, H2AC21, FLII, PPP1R36, ARHGEF2, RBMX, ERCC2, MED1, RIMKLA, SPAG5,
HMGB3P30, DHX38, NASP, TMPO, CASP6, KIF2C, CBLL1, FUBP3, PLXNB2, GZMK, PPP1R35, SP3, PRKAB1, FXYD1, MRPL51, FBXO5, BEND5, TRMT5, TRIM59, JAGN1, ZNF581, SECISBP2, ZNF79, INTS4P1, LASP1,
HYI, C14orf119, NOL10, ATL3, ARRDC3, H3C8, DAZAP1, RBM23, ATP6AP1L, WDR18, AKR7A3, GTF3C5, AS3MT, SFR1, SAFB2, DET1, CCNF, UHRF2, SRSF3, GPT2, SNRPF, FRG1, MED9, C6orf62, TAF12,
LOC100133299, NCAPD3, CSNK2A3, MCM2, OGG1, PDE9A, SKA3, UBXN1, RFC2, TYMS, SERPING1, SNRPD3, CTH, GCDH, PPP1R14B, CAD, PAK2, BKGD, KRABD2, MKRN2, C2orf68, RPL10P1, SLC25A51, ZNF256, TONSL,
DLEU1, LMAN2, MRM2, MSN, HMGN2P15, H2AC8, SEC13, DVL3, MACROH2A2, PRKCSH, H3C6, GTF3C6, AFDN, FARS2, ARHGEF39, ATAT1, OTUB1, NUP85, TK1, SLC16A13, OAZ2, PRPF38A, MAPK7, TIMELESS, AKT1,
AAAS, CREB1, ZC3H14, SYNE2, INPP5K, KDM3B, CRB1, PAFAH1B2, NCAPH, EIF3D, CEP72, SOX2-OT, MYT1, RAN, SYF2, CCNT2, EMC4, LOC220729, ZNF491, TXNRD1, ZNF616, PRDM1, POLR2J4, MCM10, LOC730101,
SLC25A24, ZNF397, MFNG, H2AC16, AKR7L, CHIC2, PRPF38B, FBXL20, SPECC1L, ZNF763, SAP30BP, VAX1, PSEN1, H4C6, H2BC3, PRC1, STARD9, CEP128, PPIE, LIG1, KMT5A, ZNF830, GPN1, PPP4R1, NUCLEOLIN,
KAT8, ZNF836, RECQL, PRPF4, PLA2G3, MED16, MRPL33, FXR1, COX14, ZNF234, TFG, SRSF5, TRMT44, GLA, U2AF1, RSL1D1, AQR, CLVS2, UBR7, RDX, WRAP53, RPIA, POLR2C, SPDL1, SNF8,
H2AC15, NTMT2, HAUS4, MBD6, RPP14, TFIP11, TACC3, H1-1, HP1BP3, PPP3CA-DT, METTL3, CPNE1, CYLC1, STK39, PAXIP1, CENPC, HCFC1, PPP1CC, POLA2, HERPUD2, SUGT1P1, HNRNPA1P35, PAICS, SERINC5, C1orf35,
MAP3K20, MRPL58, MED15, MED20, CHTF18, GMEB2, PPP4C, HNRNPKP3, RELA, EPS15L1, HMGB3P22, CAB39L, NUP188, FANCB, ACP1, DIABLO, ATG12, UPF3A, PCID2, BIN3, UBR1, DLGAP4, CDC25B, CCNB2, LOC729317,
PIMREG, RRP1B, LIX1L, SRRM1, SNRPB2, NEIL3, INF2, SMOX, TDP2, PDCL, HMGN2, LOC100132356, SOX4, JMJD4, NPRL2, PTK2, MBTD1, POLA1, RBM27, ANKHD1, UNK, H2AB2, CDC14C, LOXHD1, ZCCHC8,
DCP1A, PCNA, KALRN, ZNF219, DHX57, PLK1, ACVR2B, PHYKPL, XRCC6P5, SLC39A9, UBALD2, GTF2A2, MYBL1, RNF114, UBE2R2, KRT10-AS1, MRGBP, CA5B, H2BC9, RTKN2, H2AC12, PLS3, DDX39B, IPMK, KIZ,
LINC01089, VIRMA, H2BC4, ASCL1, OXA1L, RAD54L2, TCP1P3, EIF2S3, PIM1, RFC4, KIAA1958, SACK1D, LIMD2, H3P6, RIN3, FMO5, TTF2, UQCRC1, TMEM185B, MKS1, VRK3, MVB12A, CCDC174, RPA1, U2AF2,
SCAF4, H3-3A, CDC16, ANKLE2, PSMD11, MAPT-AS1, UBE2L6, H2BC11, EIF4BP3, SEC31A, TCERG1, F2RL1, FMR1, SCML2, BTF3, SPC25, H4C5, RUVBL2, PRIM1, CDKN2B, MCM3, CCDC141, ZNF568, RPS15A, DNTTIP1,
EPHB2, EIF4EBP2, LRCH2, PROSER1, RBM39, BRAF, ACRBP, OGDH, C8orf88, CCNA2, UGDH, POLR1H, SPEN-AS1, HAUS8, GCNT2, NPAT, NUBP1, PCDHB7, TTI1, SPATC1L, ILKAP, H2BC17, KDM1A, CHAMP1, RBM4B,
ESPL1, TOMM20P4, TRAIP, COPS7B, FANCA, COL1A2, TMEM60, OSER1, CRYZL1, POP4, UHRF1, H4C9, RAB9BP1, PAF1, SNAPC3, CA14, ACTG1, PPHLN1, AP5Z1, SHKBP1, ACVR1, PLCB3, CENPU, LRRC8A, H2AZ1,
PLIN2, PRR13P3, DENND4C, SLC32A1, UBE2S, PLPP5, SIAH1, CDK6, MICAL1, H2AC25, ARHGEF19, PRPF18, PRR11, PUF60, ZNF408, NPPA, FUT8-AS1, RRP7BP, CNNM3, RBM12, UNC45A, APOBEC3D, ARIH2OS, UPF2, NKX2-1,
CIRSR, DNAJC17, WNT7A, TRERF1, MRPS16, CENPO, SAMD4B, SMPD4, OR5B21, CENPI, BIRC2, ZNF660, THAP8, PLP2, C1orf159, STK38, LOC554174, CPNE3, GNPDA1, TRPT1, PLCG1, CHEK1, RERE, PTTG3P, GLI4,
LUC7L, EP400, LEPROTL1, IQGAP3, TGIF1, LHX6, SMU1, USP19, ZNF543, NDC80, BCOR, UTP20, SCRT2, CS, ASF1A, FLNC, ABCG1, CHEK2, TRIP10, TMSB15A, SYNCRIP, CXCR4, WDR48, GUSB, SLU7,
CKAP2, PTTG1, EMSY, PTOV1, OR1C1, KDM5A, UBXN2A, BFAR, KMT5B, DRC10, HSD17B3, SCML1, CECR2, WIPF2, H2AC7, CXXC1, CCDC59, H2BC7, WASF2, CDCA8, ADAT3, MCPH1, OBI1, HOMEZ, PLEKHG3,
ATPAF2, NOM1, STYXL1, SCAND2P, H2BC14, JUND, GLI2, STK24, ZNF772, KANSL1L, MED14, AMMECR1, LOC145783, CHD7, HUS1, LOC100129917, MRPL42, KRTAP12-2, CCDC134, PAAF1, SRSF2, SDR39U1, HNRNPH3, GEMIN4, EZH2,
NXN, PATZ1, H2BC13, CPSF4L, PTTG2, KAT6A, MRPL16, HCRT, TOMM22, KIF15, SRP68, RARRES2, ARPC1A, CTNNBIP1, LOC646517, SPTLC1, FKBPL, GRHPR, PHLDB1, SNAP29, DECR1, PIH1D1, CKAP5, CYLC2, KIF11,
LNPK, TSSC4, RIPOR2, DDX56, ADAMTS5, RBM22, BRME1, DUS3L, ING5, RIOK2, ZNF516, FANCI, HYPK, DCLRE1C, ITFG2, RBM4, IMMP2L, ZNF280D, PITPNB, ATF1, POLR3B, ELP5, SREBF1, ZNF321P, SARS1,
WARS2, SLX1A, CEP83, STX7, SMARCA4, CHEK2P2, MAN2B1, ANAPC10, LOC100133131, H2BW4P, SMARCB1, STX5, DCX, LINC00689, EVC2, CLCA1, MAK16, H2BC6, NPM1, PEF1, MACROH2A1, H2BC26, SMNDC1, UBR2, ECI2,
ZNF557, BRD9, RXRA, CNOT3, ZNF438, IRF7, ARL13B, DEPDC1B, LOC100129484, NUP98, PLPBP, ALG2, THBS3, TEDC1, CEP152, SP2, ZNF350, PTGES3, SELENBP1, MED10, CLRN2, RSRC2, CD247, ATXN2L, SCRT1,
ZFAND3, VN1R64P, SEC16A, PSMB6, VPS11, NUB1, USP39, DAGLB, RAB21, CENATAC, HNRNPAB, RFC5, POU4F1, SRSF7, PMM1, FANCC, CHMP2A, OR7G2, GDAP2, STX10, MXI1, H3-4, CCDC12, CXorf38, C6orf15,
ARID3B, LRRC45, AGPAT4-IT1, H2AC19, KIF23, NUP153, PIP5K1B, LRRC42, BIRC6, MAGEA2, CDK2, METTL23, H2BC10, GPC1, LEUTX, OSBPL9, MRPS30, BRIX1, LGALS9B, UBE2L3, CDKN2C, CCDC40, H2BC15, AMOTL2, KYAT3,
CCDC50, IMPDH2, SH3BP1, STAM2, MPLKIP, DPPA5, CEP76, HDAC2, APOBEC3C, SAP30, GHRH, INO80C, XRRA1, TPTEP1, ENAH, TIPIN, ARAP3, GUSBP1, BUB1B, CTNNBL1, TCP1, TPM2, SSH2, ARPP19, CLPX,
SYVN1, SCGN, PCGF1, SLC10A2, CYTH2, SOX2, FOXM1, MTA3, ALYREF, ATXN7L2, TRAF6, TYW1B, NUTF2, PDZRN4, ZNF704, ATG7, SINHCAF, MUS81, LOC392264, MAML2, KRT16, ZNF414, KDM7A, LGALS2, WWTR1,
YTHDF1, RBL1, GNB2, ZNF260, ACSM3, NUP58, MAGOH, SLC9A4, MED8, TRIP11, RFX3, THAP11, MIMS2, TMEM89, PECR, LIAS, TUBGCP2, CINP, ZNF688, CAB39, KIF20B, SLC18A2, PPP4R3A, C18orf54, CENPA,
RPUSD3, NSD3, CYB5R4, MTCL1, TSC22D2, WDR83OS, ZNF232, C1orf56, RAP2C, GUCD1, PKMYT1, KDM3A, NCAPG2, RPL3P2, PHF7, SMARCA5, SKA1, INIP, ERI2, HNRNPU, SEC22A, ADAMTSL1, NOL7, RIC1, H3-5,
CHTF8, MCM9, TRIM24, ACER2, TLE3, GPS1, CEP192, HBP1, RGN, CSNK2A2, CYP2D7, TCAIM, LRRC57, TOGARAM1, ACAD11, SCAND1, MXD3, PCCB, MELK, OR10G7, FXYD2, NFIC, ASPM, RRP1, MYB,
GINS4, UTP23, OR8B8, RCC1, NXNL2, DND1, PCDHGB1, FIRRM, INPP5B, STAT5B, PRDM2, SH3GLB1, S100G, LMNB1, MAP4K4, PUS10, NCAPH2, AKNAD1, C19orf53, SIVA1, SERP1, SDHA, EIF2B1, VPS37D, RGP1,
ACIN1, TENT2, PRELID3B, ZNF230, SETD5, SLC35G4, TRIP4, FGFBP2, PTMA, CNTRL, ZNF320, CENPM, MBIP, ZNF530, SMARCAD1, THOC6, GNLY, HSPA1L, TOE1, CREB3L4, CNOT2, POM121L9P, ZNF560, FNBP4, LRRC1,
FOXN1, TMEM69, TSC22D4, MCCC1, SAFB, LTA4H, RRM1, KRTAP1-4, EP400P1, CDC5L, HROB, CHIA, PRPSAP2, CHMP4A, MED25, ACSF3, BCL7C, ZNF20, DST, TMEM45A, SNX12, DLEU2, FAM110A, TOP1, H1-5,
UNG, CLK4, ZNF84, THAP3, LOC643630, MAPKAPK2, ERCC5, FAM117A, MXRA8, RPP30, TCEA1, BTG3, PHF20, ACTR5, CATSPERG, AKR7A2, BAZ2A, MORC4, SRPK3, XAB2, PHF21A, DAPK1, MITD1, CDKN1B, CHCHD2,
CREBBP, ATF2, ZNF480, RPRD2, RSRP1, NMNAT3, FASTKD3, VPS39, EXOC3, RECQL4, ZNF253, CSTF1, FANCD2, PIK3C3, P2RX7, VEZF1, BLM, DHODH, AP4M1, XRCC2, PABIR1, DPP9, NSRP1, TTLL3, H2AC1,
DBNDD2, SMG8, MAGED2, CSNK1E, ZNF562, CDC37, CEP57L1, NSFL1C, BRK1, H4C8, FBLN1, ZNF282, CDCA4, GLRX5, CDC7, EAF1, GH1, DDX3Y, HMG20B, AMOTL1, LOC644563, RNF214, GMPS, TRIM36, OVCH1,
UBIAD1, PIK3C2A, THOC2, CRIPT, CORO2B, GNRHR2, TP53INP1, LMNA, EGFR, DEPDC5, UBAC2-AS1, PTPN21, SKP2, AAMP, SRRM2, KRT10, SLC25A3, DDX51, KCNT1, LINC01521, RNU12-2P, RPL22, FRAT1, MCUB, MGC72080,
TMEM218, MAP3K7, MED29, FUNDC2, LRP5, CALCOCO1, PARP4, SERPINB13, ZNF28, TUBB, ZNF71, RPL14, ZNF692, AGO2, TNRC18, HPS5, RBM17, DHRS7, RECK, ORMDL2, C4orf46, NKX2-6, DNAJC18, SF3B2, LBR,
CDK5R1, VIT, USP13, PELI2, SLC25A53, POLR2D, PPM1D, PCDHB13, PPIH, BIRC5, TBL2, HADHB, BRD1, SEMA6C, CHCT1, TIMP2, ZFPL1, DHDDS, RNF115, CCNB1, ASAP3, KCNH8, DDR1, SHCBP1, NUP214,
GMEB1, XPO1, RALBP1, PHB2, OPN3, HSF1, KNTC1, TCTN2, LSM14A, COQ7, DTL, ETV6, BCL2L11, MTDH, BSN, HIRIP3
